# asphyxia neonatorum

Organism: Xenopus laevis
Source: Alliance of Genome Resources disease annotations
Evidence codes: IEA electronic annotation

A respiratory system disease that is characterized by deprivation of oxygen to a newborn infant that lasts long enough during the birth process to cause physical harm, usually to the brain.

Associated genes (4):
- gpx3.L (glutathione peroxidase 3 L homeolog): marker via orthology, IEA based on GPX3 (Hsa)
- gpx3.S (glutathione peroxidase 3 S homeolog): marker via orthology, IEA based on GPX3 (Hsa)
- gstm1.S (glutathione S-transferase mu 1 S homeolog): implicated via orthology, IEA based on GSTM1 (Hsa)
- gstt1.L (glutathione S-transferase theta 1 L homeolog): implicated via orthology, IEA based on GSTT1 (Hsa)

Identifier: DOID:11088
Synonyms: asphyxia in liveborn infant; birth asphyxia; Perinatal Asphyxia; postnatal asphyxia
Parent terms: is a respiratory system disease; is a Asphyxia; is a Infant, Newborn, Diseases
